Hmgn3 (high mobility group nucleosomal binding domain 3)
Mus musculus, DoRothEA, low-confidence levels D and E

Confidence scale: A (highest, curated) to E (lowest, predicted from motifs or co-expression)

Confidence D, positive mode of regulation (478):
Nr3c1, Stx3, Isyna1, Mcm9, Hagh, Matcap2, Man2a2, Adss1, Adam15, Klhdc2, Klc2, Phf23, Trnp1, Ap3b2, Garnl3, Rtel1, Top2b, Rab3il1, Cdk13, Cdc42ep4, Slc43a1, Pcnt, Nr4a2, Polr1d, Nfatc1,
Specc1, Ets2, Tagln2, Ctsb, Acot7, Ino80e, Sestd1, Hdac5, Bcl2l1, Hnrnph1, Itprid2, Arfgap1, Chd7, Abca7, Rabl6, Anxa2, Pnkp, Rnf207, Pcgf5, Ehmt1, Oaz1, Ppfia3, Rere, Rnf4, Pcbp4,
Zfp36l1, Ppp1r26, Ubc, Ywhah, Grsf1, Slc6a8, Mgat1, Polr2h, Aldoart2, Acap3, Map3k12, Clk3, Prkar1a, Zbtb7a, Septin9, Plppr3, Bahcc1, Fads1, Egln2, Ints11, Hivep1, Nkain1, Tfeb, Bhlhe40, Zfp398,
Ube2j2, Trappc9, Arid1b, Dok4, Pde4a, Nr2f2, Sphk1, Eef1d, Abhd12, Uckl1, Cnih2, Slc38a10, Tbcd, Akap1, Midn, Myo1c, Ngly1, Brd3, Eif5, P3h3, Cdc14a, Ier2, Mcam, Parp16, Nsmce4a,
Kansl1, Fancc, Mrpl36, Pcbp1, Mgat4b, Sms, Pals2, Psd, Sfxn5, Smarcd3, Htra2, Agrn, Gabpb1, Dazap1, Mapk8ip3, Prrc2b, Ppp1r16a, Hspg2, Dlx4, Plcd1, Tlcd1, Arrdc3, Fis1, Pfkl, Macrod1,
Plagl1, Fbxl5, Mtmr4, Phf19, Gpr137, Phldb1, Hmga1b, Mms19, Hmgn1, Kcnh2, Cbx4, Aspscr1, Nr4a1, Mfsd12, Meis2, Crebbp, Fscn1, Mxi1, Ldlr, Usp20, Arhgap22, Sod2, Wdr81, Chd9, Whrn,
Spns2, Ubxn6, Rad9a, Wipi2, Hnrnpf, Arhgap45, Tyk2, Sap130, Zfp280d, Sgms1, Eno3, Mepce, Mef2a, Ptbp1, Arid1a, Eif4a1, Nfix, Arhgap4, Zbtb17, Mast1, Lmna, Usp39, Gulp1, Piezo1, Wee1,
Ift140, Aldoart1, Kmt5b, Cdc42ep3, Ptdss2, Tasor2, Ckb, Ptma, Pcsk7, Fam120a, Ctdsp1, Slc52a2, Samd11, Mrnip, Cltc, Slc38a1, Pkmyt1, Recql4, Btbd2, Rassf1, Capg, Rusc1, Lrrc41, Psrc1, Yy1,
Nhlrc4, Fbrsl1, Hdac7, Abca2, Klf13, Snap47, Unkl, Vim, Usp22, Itgb1, Myb, Slc1a5, Rpn1, Maz, Nqo2, Arvcf, Ralgds, Atxn2, Krt8, Srcin1, AU040320, Fkbp8, Lin7b, Otub1, Pfkfb4,
Nfkb2, Gata2, Cdc34, Ints6, Agap1, Cog1, Ing5, Ache, Rab40c, Nol4l, Sytl1, Septin5, Haghl, Zfp395, Fasn, Banp, Acd, Fam228b, Hook2, Siah1a, Aldh1a2, Aldoa, Arhgef19, Dgkq, Gse1,
Ltbp4, Ciao3, Dgat1, Mpc2, Zfp329, Fibcd1, Pde7a, Kdm4c, Ctbp2, Sephs1, Cic, Prkd3, Coro7, Fuom, Map2k3, Ankrd12, Nucleolin, Pbx3, Fat1, Rab26, Syngap1, Ercc1, Carm1, Kmt5a, Tsc2,
Zfp553, Dot1l, Tcaf1, Rnf44, Pafah1b1, Kdm2a, Hoxc9, Ccdc88b, Gnb1, Sin3a, Tsga10, Ube2d2a, Aig1, Rgs20, Cirbp, Dok1, Comtd1, Ssbp4, Srrm2, Sp3, Gch1, Pde8a, Tlk1, Mknk2, Eps8l2,
Pitpnm1, Bend3, E2f3, Sgk3, Unc13d, Mrpl34, Neil1, Rab40b, Trpt1, Tacc3, Mcrip2, Stard10, Map1s, Atp8b3, Dcaf6, Mrps2, Rasgrp2, Pcolce, Tspan4, Atp2a3, Pttg1ip, Hnrnpl, Stc2, Zfp839, Runx1,
Pitrm1, Ywhaz, Bach1, Bcl6, Ing1, Tgif1, Tango2, Siah1b, Tfap2a, Stmn3, E4f1, Pigq, Uros, Gnas, Nfic, Mbd3, Cars2, Pak1, Tbc1d14, Tnpo1, Map4k5, Hsp90ab1, Axin2, Rnh1, Prpsap1,
Slc12a4, Macf1, Larp1, Hmg20b, Trib2, Scyl1, Ptch1, Mnt, Ddx5, Ranbp1, B3gnt5, Flna, Acyp2, Tescl, Szrd1, Rangap1, Osbp2, Gnb2, Slc22a23, Med15, Nfia, Txndc5, St6gal1, Dnm1, Ppia,
Bcar1, Brd2, Ap1m1, Mthfd1l, Nadk, Golim4, Uqcc5, Zc3h12a, Bmi1, Lmbr1, Urgcp, Smarca2, Tbc1d24, Pfkfb3, Rad51, Herc3, Plec, Dlc1, Frs3, Colgalt1, Pik3r2, Icam5, Hdac11, Syncrip, Srpk2,
Rbpj, Actg1, Tcf25, Cdc34b, Pdlim7, Ak4, Pitx1, Pcyt2, Lztr1, Rsrp1, Hras, Gabbr1, Adap1, Klc1, Tle3, Mfsd11, Rara, Gprc5c, Trip6, Ubn1, Dido1, Tpra1, Dalrd3, Ehd1, Jade2,
Metrnl, Bcl2l11, Satb2, Fbxl12, Slc25a22, Usf2, Gpc1, Rreb1, Rtn4, Prickle1, Hmga1, Rgs14, Ppp1r37, Zbtb25, Slc19a1, Slc4a2, Socs2, Arhgdia, Sos1, Rap1gap, Txnrd1, Zcchc2, Agap3, Vopp1, Cxxc5,
Cux1, Plekha5, Arhgap21, Anp32a, Kctd15, Abcb6, Necab3, Anxa11, Abcb9, Rnf170, Phka2, Ltbp3, Ypel5, Dnm2, Baiap2, Cyrib, Mad1l1, Atxn2l, Sqstm1, Arhgef2, Dbndd2, Mta1, Dedd2, Rhbdd1, Acbd5,
Nipsnap2, Elf2, Tnk2
